Organism: Caenorhabditis elegans
Source: Alliance of Genome Resources disease annotations
Evidence codes: IEA electronic annotation

Associated genes (4):
- tyr-1 (Putative tyrosinase-like protein tyr-1): implicated via orthology, IEA based on TYR (Hsa)
- tyr-2 (ShKT domain-containing protein): implicated via orthology, IEA based on TYR (Hsa)
- tyr-3 (Putative tyrosinase-like protein tyr-3): implicated via orthology, IEA based on TYR (Hsa)
- tyr-5 (Tyrosinase copper-binding domain-containing protein): implicated via orthology, IEA based on TYR (Hsa)

Disease: oculocutaneous albinism type IA
An oculocutaneous albinism that has material basis in an autosomal recessive null mutation of TYR on chromosome 11q14.3 with no residual protein activity.
Identifier: DOID:0070094
Synonyms: albinism 1; albinism I; ATN; OCA1; OCA1A; Oculocutaneous Albinism Type 1
Parent terms: is a Oculocutaneous Albinism Type I, Temperature-Sensitive
